Organism: Homo sapiens
Source: Human Reference Atlas ASCT+B tables
Organ: ureter

Gene markers (3):
- MCAM (melanoma cell adhesion molecule)
- ADRA2A (adrenoceptor alpha 2A)
- ACTA2 (actin alpha 2, smooth muscle)

Cell type: vascular smooth muscle cell of ureter, ureter
Located in: lamina propria of ureter
